# cullin-ring ubiquitin ligase complex

Organism: Homo sapiens
Source: Harmonizome dataset COMPARTMENTS Text-mining Protein Localization Evidence Scores
Set type: cellular component
Association: protein-cellular component associations from automated text-mining of biomedical literature
Measurement: association by text-mining

Any ubiquitin ligase complex in which the catalytic core consists of a member of the cullin family and a RING domain protein; the core is associated with one or more additional proteins that confer substrate specificity. (Gene Ontology, GO_0031461)

Genes (399):
CDC20, SKP1, CUL1, PTTG1, CDC27, FBXO5, PRKN, SKP2, FZR1, RBX1, CCNB1, BUB1B, ANAPC11, CAND1, CDC16, FBXO43, ANAPC5, CDC23, NEDD8, ESPL1, CDK1, UBE2S, FBXW7, BUB3, ANAPC10,
PLK1, CDC34, UBE2H, ANAPC4, CUL2, CUL7, UBE2K, CUL3, CUL5, CDC14A, CUL4B, GMNN, BUB1, FBXW8, UBE2M, UBE2D2, BCR, WEE1, CDK2, MAD2L2, ELOB, UBA3, RARA, CDC26, ELOC,
GLMN, ANAPC13, CUL4A, CDT1, PFKFB3, UBE2C, RNF31, COPS5, USP44, FLT3, BTRC, CDKN1B, DTL, CDC6, AURKB, CDCA3, CUEDC2, RNF7, FBXO27, ABL2, NAE1, KLHL3, DDB1, PTPA, ANAPC2,
UBE2F, VHL, FLI1, MAGEA6, KLHL40, FBXW2, EVI5, ANAPC7, DEPTOR, CDC25A, RASSF1, ANAPC16, FBXO2, TRIM39-RPP21, PLK2, SGO1, UBXN7, UBE2E3, CHEK1, FBXL2, UBE2D4, CENPE, TRIM39, TP53, USP37,
FBXL12, CDC25C, UBA1, UBE2E1, UBE2A, CDCA5, FBXW5, HEY1, FBXL16, SF3B3, ELOA, FBH1, RAE1, UBE2T, USE1, FBXW9, ZC3HC1, UBE2L3, KLHL11, FBXO6, CKAP2L, DNAI7, CDKN1A, SMURF2, UBE3A,
FBXO4, HECTD3, UBE2I, DDI1, CCAR1, DCUN1D1, RNF6, MAD2L1BP, TRIP13, CCNE1, NUP98, FBXO11, ANAPC1, SPOPL, DLGAP5, MORF4L2, CCNF, PPP2R5D, TAX1BP1, CDC25B, TK1, SPRTN, CCNA2, MIIP, ANK1,
SPATC1, PSMD6, TAL2, FBXO45, KLHL7, FBXO25, TRIM69, ORC6, HOXC10, USP12, USP15, HERC2, KLHL2, NUB1, CHFR, UBE2G2, TPR, PIMREG, FER, NUSAP1, MAD2L1, LRRC41, UBE2E2, NFKBIA, CDKN1C,
MRFAP1, MYH11, ASB9, ID2, RTN4RL1, CCND1, RNF25, MASTL, USP47, UBE3C, NKX6-1, GRWD1, MINK1, AURKA, FBXW4, USP13, GABRE, KIF18A, RHOBTB1, CD33, USP39, RTN4RL2, MIS12, UBE2D1, COPS3,
PML, CCNY, CD34, PLCZ1, DTYMK, FBXL3, MOAP1, BIRC6, MPEG1, BRSK2, KLHL20, DBF4, MAK, ID1, WEE2, PRCC, POLR2L, UBE2N, KLF5, STUB1, NEDD4, IP6K1, CDK14, FBXO3, E2F7,
PDLIM2, FBXO24, HIF1A, TOB2, TUBGCP3, MDC1, APOBEC3G, RAD18, SPOP, ATR, INVS, PDCD2, SELENOI, MCM2, KLHL12, RTN4R, RCHY1, AURKAIP1, EIF3M, KIFC1, MYCBP2, FUT4, CKAP2, CDC5L, HSF2,
NEUROD2, MCM7, SMAD3, PSMD3, MCPH1, ATM, KEAP1, PHF8, DCAF1, FBXO44, PPFIA3, MDM2, HOXD10, SAE1, FAN1, METTL13, RPS6KA2, GLS, HELZ, RUNX1, FRAT1, PLK4, PPP1R10, IL17RC, POLH,
RAD21, LUZP6, NOTCH1, SSU72, AKT1, CLTA, PPFIA1, PSMD11, GTSE1, CCNB2, SMC3, BRWD1, SOCS5, TRRAP, HUWE1, SUV39H1, STC1, DNMT1, DNMT3B, DDB2, SAMHD1, XPC, KITLG, PAFAH1B1, DCX,
MRE11, CMA1, IRS1, TRIM24, CCT4, TUBA1A, EPAS1, EGLN3, EGLN2, NCAM1, VIM, CDX2, IGLV7-43, LOXL1, RELN, CRYBB2, PGM3, ITGA2, DLL1, CD7, PDSS1, CD19, SLC4A4, TRIM9, FLNA,
MLLT1, TOB1, NLK, KIF14, PDCL3, FBXO28, CD9, DEK, BCOR, SYP, CHMP2A, WT1, TAL1, BRAP, ITGAM, CLOCK, PARVB, HMBS, ASRGL1, MMP8, FBXO17, MGAT5, CCND3, ING3, WNT1,
CIRBP, PDGFB, FBXO32, BTG2, BTK, NFKBIE, GPI, KMT2A, MAP3K7, HIPK2, MYC, CAND2, METAP2, COX5A, MKLN1, TACC3, GGH, NINL, SMAD9, AXIN1, FOXG1, PSMD14, HLA-G, ACHE, INSR,
CENPA, PCDH8, NPHP3, KDM2B, YWHAB, SLC39A2, CRY1, KIF4A, SKA3, MAST4, MYB, CYCS, ZW10, PHGDH, NDC80, HCFC1, BRD7, LINGO1, UBE2B, ACE, IFNAR2, YAP1, EYA1, NEK2
